Kinase: TNK1 (tyrosine kinase non receptor 1)
Organism: Homo sapiens
Source: KEA3, prePPI library
Content: binding partners predicted by PrePPI

Interacting proteins (248):
ABL1, ABL2, ACVR1B, ACVRL1, ADRB2, AKT1, ALK, AMHR2, APBB1, APP, ARAF, ARHGEF11, ARHGEF37, ATM, AVP, BCAR1, BCL2, BCR, BLK, BMPR2, BMX, BTK, CAD, CAMK2B, CAMK2D,
CAMKK1, CAMKK2, CCDC85B, CCNB1, CCND1, CCNE1, CCNP, CDC37, CDHR2, CDK1, CDK11A, CDK2, CDK4, CDK5, CDK5R1, CDK9, CDKL5, CDKN1A, CDKN2A, CDKN2D, CLK1, CLK3, CLTC, CSK, CSNK1E,
CSNK1G2, CSNK2A1, CTTN, DAB2, DDX5, DNAJB2, DYRK1A, EGFR, EIF2AK1, EIF2AK2, ENO1, EP300, EPHA10, EPHA2, EPHA3, EPHA4, EPHA6, EPHA8, EPHB1, EPHB2, EPHB3, EPHB4, ERBB2, ERBB3, ERBB4,
ERN1, ESR1, ESR2, FER, FES, FGFR1, FGFR2, FGFR3, FGFRL1, FGR, FLT3, FLT4, FYN, GAK, GDF2, GLI1, GRK1, GRK2, GRK5, GRK7, GSK3A, GSK3B, GTSE1, GUCY2F, HCK,
HNF4A, HNRNPA1, HNRNPH2, HSP90AA1, HSP90AB1, IGF1R, IGFBPL1, IKBKE, ILF3, ILK, INSR, INSRR, IRAK1, IRAK3, IRS2, ITK, JAK1, JAK2, JAK3, JUN, KDM6B, KIT, KSR1, LATS1, LATS2,
LCK, LIMK1, LMTK1, LMTK2, LMTK3, LRRK2, LTK, LYN, MAP2K2, MAP2K7, MAP3K1, MAP3K10, MAP3K11, MAP3K12, MAP3K13, MAP3K14, MAP3K21, MAP3K3, MAP3K9, MAPK11, MAPK15, MAPK3, MAPK7, MAPT, MATK,
MATR3, MERTK, MST1R, MTOR, MYO3A, MYOD1, NEK2, NLK, NPPA, NPR1, NRP1, NTN1, NTRK1, NTRK3, OSGIN1, PAK1, PAK2, PAK4, PAPPA2, PDGFRA, PDGFRB, PDPK1, PHKG2, PIM1, PKN1,
PLCG1, PLK1, PLS3, PML, PPARG, PPP1R9B, PRKACA, PRKCA, PRKCE, PRKCQ, PRKCZ, PRSS3, PTK2, PTK2B, PTK6, PTPN11, RET, RIPK1, RPS6KA4, RYK, SEC16A, SEMA3F, SEMA4F, SFN, SIPA1,
SMAD3, SOCS1, SPEG, SPTA1, SPTAN1, SPTBN4, SQSTM1, SRC, SRMS, STAT3, STK11, STK4, STKLD1, SYK, TAF1, TAOK2, TEC, TGFBR1, TNIK, TNK1, TNK2, TP53, TP53TG5, TP73, TRAF2,
TRIB3, TRIM28, TRIM46, TSC2, TSSK2, TTBK1, TXK, TYK2, TYRO3, UBALD1, UBASH3B, UBC, ULK1, VRK1, WNK2, YES1, YWHAB, YWHAE, YWHAG, YWHAH, YWHAQ, YWHAZ, ZAP70
